microRNA set: positive regulation of T cell anergy (GO:0002669)
Species: Mus musculus
Database: miEAA, GO Annotations indirect mature

microRNAs (8):
- mmu-miR-1894-3p
- mmu-miR-19b-3p
- mmu-miR-210-3p
- mmu-miR-223-3p
- mmu-miR-27a-3p
- mmu-miR-27b-3p
- mmu-miR-301b-3p
- mmu-miR-673-5p
